# intermediate-density lipoprotein particle

Organism: Homo sapiens
Source: Harmonizome dataset COMPARTMENTS Curated Protein Localization Evidence Scores
Set type: cellular component
Association: protein-cellular component associations by integrating evidence from manual literature curation
Measurement: association by literature curation

A triglyceride-rich lipoprotein particle that typically contains APOB100, APOE and APOCs and has a density of 1.006-1.019 g/ml and a diameter of between 25-30 nm. IDL particles are found in blood and are formed by the delipidation of very-low-density lipoprotein particles (VLDL). IDL particles are removed from blood by the liver, following binding to the APOE receptor, or are converted to low-density lipoprotein (LDL). (Gene Ontology, GO_0034363)

Genes (4):
APOC2, APOC3, APOE, APOB
